short-term synaptic potentiation
Macaca mulatta, Gene Ontology annotations

The process by which synaptic transmission, induced by the arrival of a spike (action potential) at a synapse, acts to increase the amount of neurotransmitter released in response to the arrival of subsequent spikes. This effect is seen when a train of closely space spikes arrives at a synapse with a low initial release probability. It occurs in a timeframe of tens to hundreds of milliseconds.

Identifier: GO:1990926
Synonyms: synaptic facilitation
Parent terms: is a regulation of synaptic plasticity
Aspect: biological process
Evidence codes: IEA electronic annotation

Genes annotated directly (2):
- CHRD (chordin): involved in, IEA
- NOG (noggin): involved in, IEA
